Gene set: mitochondrial respiratory chain
Species: Homo sapiens
Database: Harmonizome dataset COMPARTMENTS Curated Protein Localization Evidence Scores
Description: The protein complexes that form the mitochondrial electron transport system (the respiratory chain), associated with the inner mitochondrial membrane. The respiratory chain complexes transfer electrons from an electron donor to an electron acceptor and are associated with a proton pump to create a transmembrane electrochemical gradient. (Gene Ontology, GO_0005746)
Set type: cellular component
Association: protein-cellular component associations by integrating evidence from manual literature curation
Measurement: association by literature curation

Genes (62):
NDUFB10, NDUFS1, NNT, NDUFA9, NDUFA8, NDUFA1, NDUFA3, NDUFA2, NDUFA5, COXFA4, NDUFA7, NDUFA6, NDUFS2, NDUFS3, NDUFB11, NDUFV1, NDUFV3, NDUFAB1, NDUFC2, NDUFC1, NDUFS8, NDUFS7, NDUFS6, NDUFS5, NDUFS4,
COX15, NDUFV2, NDUFA13, NDUFAF1, NDUFA10, NDUFA12, NDUFA11, OXA1L, NDUFB9, NDUFB8, NDUFB7, NDUFB6, NDUFB5, NDUFB4, NDUFB3, NDUFB2, NDUFB1, UQCRH, SDHB, UQCRB, SDHA, SDHC, SDHD, BCS1L, COX4I2,
SURF1, UQCRC1, COX7A2, COX7B2, COX6A1, COX6A2, COX7A2L, COX7A1, UQCRFS1, UQCR10, COX7B, UQCRC2
